# autosomal dominant intellectual developmental disorder 5

Organism: Saccharomyces cerevisiae S288C
Source: Alliance of Genome Resources disease annotations
Evidence codes: IEA electronic annotation

An autosomal dominant intellectual developmental disorder that has material basis in an autosomal dominant mutation of the SYNGAP1 gene on chromosome 6p21.32.

Associated genes (1):
- BUD2 (GTPase-activating protein BUD2): implicated via orthology, IEA based on SYNGAP1 (Hsa)

Identifier: DOID:0070035
Synonyms: autosomal dominant mental retardation 5; autosomal dominant non-syndromic intellectual disability 5; INTELLECTUAL DISABILITY, AUTOSOMAL DOMINANT 5; MRD5; SYNGAP1-RELATED CONDITION; SYNGAP1-RELATED DEVELOPMENTAL AND EPILEPTIC ENCEPHALOPATHY
Parent terms: is a autosomal dominant intellectual developmental disorder
